GO0005932 microtubule basal body
Mus musculus, miEAA, miRWalk GO mature

microRNAs (9):
- mmu-miR-340-5p
- mmu-miR-136-5p
- mmu-miR-223-3p
- mmu-miR-17-5p
- mmu-miR-9-5p
- mmu-miR-362-5p
- mmu-miR-425-5p
- mmu-miR-15a-5p
- mmu-miR-181a-5p
